Cell type: Neutrophil, Kidney
Species: Homo sapiens
Database: CellMarker 2.0
Cell Ontology: CL:0000775
Papers: Single-cell transcriptomes from human kidneys reveal the cellular identity of renal tumors. Science (New York, N.Y.) 2018 (PMID 30093597) | Multiplexed droplet single-cell sequencing (Mux-Seq) of normal and transplant kidney. American journal of transplantation : official journal of the American Society of 2021 (PMID 34687145) | How Many Cell Types Are in the Kidney and What Do They Do. Annual review of physiology 2021 (PMID 34843404) | Identification of kidney injury released circulating osteopontin as causal agent of respiratory failure. Science advances 2022 (PMID 35213222)
Tissue: Kidney
Condition: normal

Marker genes (50):
- PHOSPHO1 (phosphoethanolamine/phosphocholine phosphatase 1): single-cell sequencing (PMID 30093597)
- FPR1 (formyl peptide receptor 1): single-cell sequencing (PMID 30093597)
- ORM1 (orosomucoid 1): single-cell sequencing (PMID 30093597)
- S100A8 (S100 calcium binding protein A8): review (PMID 34843404)
- BTNL8 (butyrophilin like 8): single-cell sequencing (PMID 30093597)
- S100A11 (S100 calcium binding protein A11): single-cell sequencing (PMID 30093597)
- NCF1 (neutrophil cytosolic factor 1): single-cell sequencing (PMID 30093597)
- HP (haptoglobin): review (PMID 34843404)
- PROK2 (prokineticin 2): single-cell sequencing (PMID 30093597)
- TYROBP (transmembrane immune signaling adaptor TYROBP): review (PMID 34843404)
- S100A9 (S100 calcium binding protein A9): experiment (PMID 35213222); review (PMID 34843404)
- CLC (Charcot-Leyden crystal galectin): single-cell sequencing (PMID 30093597)
- FCAR (Fc alpha receptor): reported as CTB-61M7.2; single-cell sequencing (PMID 30093597)
- CSF3R (colony stimulating factor 3 receptor): single-cell sequencing (PMID 30093597)
- QPCT (glutaminyl-peptide cyclotransferase): single-cell sequencing (PMID 30093597)
- CDA (cytidine deaminase): single-cell sequencing (PMID 30093597)
- IFITM2 (interferon induced transmembrane protein 2): single-cell sequencing (PMID 30093597)
- CXCL8 (C-X-C motif chemokine ligand 8): experiment (PMID 30093597); single-cell sequencing (PMID 30093597)
- BCL2A1 (BCL2 related protein A1): single-cell sequencing (PMID 30093597)
- GCA (grancalcin): single-cell sequencing (PMID 30093597)
- USP10 (ubiquitin specific peptidase 10): single-cell sequencing (PMID 30093597)
- S100A12 (S100 calcium binding protein A12): single-cell sequencing (PMID 30093597)
- PTGS2 (prostaglandin-endoperoxide synthase 2): single-cell sequencing (PMID 30093597)
- G0S2 (G0/G1 switch 2): single-cell sequencing (PMID 30093597)
- FCGR3B (Fc gamma receptor IIIb): experiment (PMID 30093597); single-cell sequencing (PMID 30093597)
- IL1R2 (interleukin 1 receptor type 2): single-cell sequencing (PMID 30093597)
- MNDA (myeloid cell nuclear differentiation antigen): experiment (PMID 30093597); single-cell sequencing (PMID 30093597)
- Lyz2: review (PMID 34843404)
- BASP1 (brain abundant membrane attached signal protein 1): single-cell sequencing (PMID 30093597)
- SOD2 (superoxide dismutase 2): single-cell sequencing (PMID 30093597)
- PLAC8 (placenta associated 8): review (PMID 34843404)
- ADGRG3 (adhesion G protein-coupled receptor G3): single-cell sequencing (PMID 30093597)
- PGLYRP1 (peptidoglycan recognition protein 1): single-cell sequencing (PMID 30093597)
- CEBPB (CCAAT enhancer binding protein beta): review (PMID 34843404)
- IFITM3 (interferon induced transmembrane protein 3): review (PMID 34843404)
- TNFAIP6 (TNF alpha induced protein 6): single-cell sequencing (PMID 30093597)
- CLEC4E (C-type lectin domain family 4 member E): single-cell sequencing (PMID 30093597)
- RP6-159A1.4: single-cell sequencing (PMID 30093597)
- AQP9 (aquaporin 9): single-cell sequencing (PMID 30093597)
- FCER1G (Fc epsilon receptor Ig): review (PMID 34843404)
- LST1 (leukocyte specific transcript 1): review (PMID 34843404)
- S100P (S100 calcium binding protein P): single-cell sequencing (PMID 30093597)
- C3orf86P (chromosome 3 open reading frame 86, pseudogene): reported as LINC00694; single-cell sequencing (PMID 30093597)
- CMTM2 (CKLF like MARVEL transmembrane domain containing 2): single-cell sequencing (PMID 30093597)
- NFE4 (nuclear factor, erythroid 4): single-cell sequencing (PMID 30093597)
- ANXA3 (annexin A3): single-cell sequencing (PMID 30093597)
- NAMPT (nicotinamide phosphoribosyltransferase): single-cell sequencing (PMID 30093597)
- RGS2 (regulator of G protein signaling 2): single-cell sequencing (PMID 30093597)
- ARG1 (arginase 1): single-cell sequencing (PMID 30093597)
- CXCR2 (C-X-C motif chemokine receptor 2): single-cell sequencing (PMID 30093597)
